Organism: Mus musculus
Source: MSigDB 2026.2.Mm, Mammalian Phenotype Ontology

Members (9):
Prkcq, Arhgap45, Prkch, Cdk6, Ikzf1, Snrnp40, Mcm4, Dclre1c, Syk

Gene set: MP_DECREASED_DN1_THYMIC_PRO_T_CELL_NUMBER
reduced number of pro-T cells that have the cell surface marker phenotype CD4-negative, CD8-negative, CD44-positive, and CD25-negative
Exact source: MP:0010130
